# Chronic kidney disease stage 4

Organism: Homo sapiens
Source: DisGeNET, all sources
Class: Disease or Syndrome

Score below 0.1, mostly text-mined (11):
- PTH (parathyroid hormone)
- IL6 (interleukin 6)
- PKD2 (polycystin 2, transient receptor potential cation channel)
- PRKD1 (protein kinase D1)
- S100A12 (S100 calcium binding protein A12)
- TFPI (tissue factor pathway inhibitor)
- KL (klotho)
- DKK1 (dickkopf Wnt signaling pathway inhibitor 1)
- CD274 (CD274 molecule)
- MIR223 (microRNA 223)
- MIR93 (microRNA 93)

UMLS: C2317473
